# negative regulation of myoblast differentiation

Organism: Mus musculus
Source: Gene Ontology annotations
Aspect: biological process
Evidence codes: IDA direct assay; IEA electronic annotation; IMP mutant phenotype; ISO sequence orthology; ISS sequence or structural similarity

Any process that stops, prevents, or reduces the frequency, rate or extent of myoblast differentiation. A myoblast is a mononucleate cell type that, by fusion with other myoblasts, gives rise to the myotubes that eventually develop into skeletal muscle fibers.

Genes annotated directly (28):
- Ankrd2 (ankyrin repeat domain 2): involved in, IMP PMID:21737686; IMP PMID:23824195; IEA; ISO
- Bmp4 (bone morphogenetic protein 4): acts upstream of or within, ISO
- Ccl17 (C-C motif chemokine ligand 17): acts upstream of or within, IMP PMID:23844157
- Ccl9 (C-C motif chemokine ligand 9): acts upstream of or within, IMP PMID:23844157
- Cmtm5 (CKLF-like MARVEL transmembrane domain containing 5): acts upstream of or within, IMP PMID:23844157
- Csrp3 (cysteine and glycine-rich protein 3): acts upstream of or within, ISO
- Cxcl10 (C-X-C motif chemokine ligand 10): acts upstream of or within, IMP PMID:23844157
- Cxcl14 (C-X-C motif chemokine ligand 14): acts upstream of or within, IMP PMID:23844157
- Ddit3 (DNA-damage inducible transcript 3): involved in, IMP PMID:22242125
- Dll1 (delta like canonical Notch ligand 1): involved in, IMP PMID:17194759
- Gdf3 (growth differentiation factor 3): acts upstream of or within, IMP PMID:23844157
- Id3 (inhibitor of DNA binding 3): involved in, IMP PMID:23824195
- Il18 (interleukin 18): acts upstream of or within, IMP PMID:23844157
- Il36g (interleukin 36G): acts upstream of or within, IMP PMID:23844157
- Kat5 (K(lysine) acetyltransferase 5): acts upstream of or within, ISO
- Mbnl3 (muscleblind like splicing factor 3): acts upstream of or within, IDA PMID:12297108
- Mkx (mohawk homeobox): acts upstream of or within, IDA PMID:19235719
- Nmrk2 (nicotinamide riboside kinase 2): acts upstream of or within, IDA PMID:10613898
- Ppard (peroxisome proliferator activator receptor delta): involved in, IMP PMID:22040534
- Prl2c2 (prolactin family 2, subfamily c, member 2): acts upstream of or within, IDA (negatively regulates myoblast differentiation) PMID:2469001
- Sox8 (SRY (sex determining region Y)-box 8): acts upstream of or within, IDA PMID:12782625
- Sox9 (SRY (sex determining region Y)-box 9): acts upstream of or within, IDA PMID:12782625
- Sra1 (steroid receptor RNA activator 1): involved in, ISS; ISO
- Tbx3 (T-box 3): involved in, ISS; IEA; ISO
- Tgfb1 (transforming growth factor, beta 1): involved in, ISS; IEA; ISO
- Tmem182 (transmembrane protein 182): involved in, IMP PMID:34427057
- Tnf (tumor necrosis factor): acts upstream of or within, IMP PMID:23844157
- Zfhx3 (zinc finger homeobox 3): involved in, ISO

Genes annotated directly: involved in, IEA; ISO (5):
- Eid2b (EP300 interacting inhibitor of differentiation 2B)
- Mstn (myostatin)
- Notch1 (notch 1)
- Sostdc1 (sclerostin domain containing 1)
- Sox4 (SRY (sex determining region Y)-box 4)

Further genes annotated to more specific terms (1):
Prickle1

Identifier: GO:0045662
Synonyms: down regulation of myoblast differentiation; down-regulation of myoblast differentiation; downregulation of myoblast differentiation
Parent terms: is a negative regulation of cell differentiation; is a regulation of myoblast differentiation
Regulates: negatively regulates myoblast differentiation
Child terms with annotated genes: negative regulation of cardiac muscle cell myoblast differentiation (1)
